up mRNA
Homo sapiens, Enrichr library Enrichr Users Contributed Lists 2020

Set type: gene lists contributed by users
Resource: https://maayanlab.cloud/Enrichr

Genes (34):
- IL10RA (interleukin 10 receptor subunit alpha)
- CKAP2 (cytoskeleton associated protein 2)
- POR (cytochrome p450 oxidoreductase)
- CD180 (CD180 molecule)
- NEU1 (neuraminidase 1)
- CD38 (CD38 molecule)
- ARRB2 (arrestin beta 2)
- FCGR3B (Fc gamma receptor IIIb)
- FCGRT (Fc gamma receptor and transporter)
- LEP (leptin)
- CXCL1 (C-X-C motif chemokine ligand 1)
- IGLC7 (immunoglobulin lambda constant 7)
- GRN (granulin precursor)
- UCP2 (uncoupling protein 2)
- FABP4 (fatty acid binding protein 4)
- S100A9 (S100 calcium binding protein A9)
- IGHM (immunoglobulin heavy constant mu)
- MZB1 (marginal zone B and B1 cell specific protein)
- LCP1 (lymphocyte cytosolic protein 1)
- PPBP (pro-platelet basic protein)
- HMOX1 (heme oxygenase 1)
- FCGR3A (Fc gamma receptor IIIa)
- GAA (alpha glucosidase)
- CTSA (cathepsin A)
- NCF4 (neutrophil cytosolic factor 4)
- MPP1 (MAGUK p55 scaffold protein 1)
- CXCL2 (C-X-C motif chemokine ligand 2)
- AP1B1 (adaptor related protein complex 1 subunit beta 1)
- PIK3R6 (phosphoinositide-3-kinase regulatory subunit 6)
- TNFRSF17 (TNF receptor superfamily member 17)
- HCK (HCK proto-oncogene, Src family tyrosine kinase)
- GLA (galactosidase alpha)
- CXCL3 (C-X-C motif chemokine ligand 3)
- CD27 (CD27 molecule)
